Set: TCA cycle in senescence
Species: Homo sapiens
Database: Harmonizome dataset WikiPathways Pathways 2024
Link: https://www.wikipathways.org/pathways/WP5050.html
Set type: pathway
Association: protein-pathway associations from curated pathways
Measurement: association by literature curation

Genes (10):
- PDP2 (pyruvate dehydrogenase phosphatase catalytic subunit 2)
- TP53 (tumor protein p53)
- BRAF (B-Raf proto-oncogene, serine/threonine kinase)
- GOT1 (glutamic-oxaloacetic transaminase 1)
- ME1 (malic enzyme 1)
- FH (fumarate hydratase)
- PDHA1 (pyruvate dehydrogenase E1 subunit alpha 1)
- MDH1 (malate dehydrogenase 1)
- PDK1 (pyruvate dehydrogenase kinase 1)
- ME2 (malic enzyme 2)
